# TG(18:0/20:2n6/20:3n6)

Organism: Homo sapiens
Source: Harmonizome dataset HMDB Metabolites of Enzymes
Set type: metabolite
Association: protein-metabolite associations by manual literature curation
Measurement: association by literature curation

Genes (34):
CPT1B MOGAT3 LIPF LIPA PNLIP APOB SLC27A1 PNPLA4 APOE P4HB CD36 PNLIPRP2 CETP MGLL MTTP DGAT2 MOGAT2 LPL CEL APOC3 PNPLA3 LIPE APOA1 PLB1 CES1
DGAT1 CPT2 APOA5 MOGAT1 PNLIPRP1 LIPC LIPG CPT1A APOA4

Link: http://www.hmdb.ca/metabolites/HMDB45142
